Organism: Homo sapiens
Source: Harmonizome dataset Pathway Commons Protein-Protein Interactions
Set type: interacting protein
Association: protein-protein associations from low-throughput or high-throughput protein-protein interaction data
Measurement: association by data aggregation

Genes (215):
ABCA6, ACTB, ADK, AKT1, ALB, ALDOA, ANGPT2, ANKAR, ANXA2, APOA1, APOC1, APOC3, ASPH, ATP1A1, ATP5F1A, ATP6V1G2, BOLA2, BPNT1, C1QA, C1QC, CAB39, CALB1, CALCOCO2, CALM1, CALU,
CAMK2D, CAND1, CDA, CDIPT, CEP290, CKB, CKM, CKMT1A, CLTC, CLU, CNMD, CNTNAP2, COPS5, CP, CPLX1, CRISPLD2, CUL1, CUL3, DCD, DDAH1, DNAJA1, DNM1, DNTT, DPYSL2, DRC4,
DSG1, DSP, DTD1, DYNLL1, ECH1, EEF1A1, EIF5A, EMD, ENO3, ERC2, ERVK-10, EXOC1, EXOC4, FAM169A, FAR1, FBXO2, FGA, FH, FLG2, FLNA, FLNC, FN1, FSCN1, FYCO1, GAPDH,
GDI1, GDI2, GEMIN2, GEMIN4, GNAI1, GPC4, GRB10, GSTM1, GUK1, HADHA, HADHB, HBA2, HIRIP3, HNRNPA2B1, HNRNPF, HRNR, HSP90AA1, HSPA5, HSPA6, HSPA8, HSPA9, HSPB1, IGHG1, IGKC, IQCB1,
IQGAP3, ITGA11, KRT1, KRT16, KRT9, LDHAL6A, LOX, LPCAT2, LTN1, MACF1, MAG, MAP1B, MAPRE1, MDH1, MOCOS, MRPL16, MSR1, MYH9, MYO1C, NAP1L1, NEFM, NLRP1, NOS3, NQO2, NUDT1,
NUDT3, NUP188, OXCT1, PAFAH1B1, PAH, PCP4, PCP4L1, PDE4B, PEA15, PEBP1, PFDN2, PGAM1, PGD, PGK1, PPP3R1, PRDX1, PRKDC, PSMA1, PSMA2, PSMA3, PSMA4, PSMA5, PSMA6, PSMA7, PSMB1,
PSMB2, PSMB3, PSMB5, PSMB6, PSMB7, PTPN11, PTPN5, RAB14, RAB1A, RAB35, RAB3C, RCN2, RNH1, ROBO3, RPS18, RPS3A, RRBP1, RRP1B, SACK1C, SAFB2, SEC16A, SERBP1, SERPINH1, SERTAD3, SETX,
SGPL1, SH3BGRL2, SKP1, SLC25A3, SLC5A3, SMN2, SMPDL3A, SPATA24, SPEF2, SQOR, STXBP1, SVOPL, SYN2, THBS1, TNS3, TPI1, TRIM21, TTR, TUBA1A, TUBA1B, TUBA1C, TUBA4A, TUBA4B, TUBB, TUBB2A,
TUBB3, TUBB4B, TUBB6, TUBB8, TWF2, TXNDC2, UBC, UBE2K, UBE2V1, UBE3B, UCHL1, VAMP2, XPOT, YBX1, YWHAB

Gene set: QDPR
quinoid dihydropteridine reductase. This gene encodes the enzyme dihydropteridine reductase, which catalyzes the NADH-mediated reduction of quinonoid dihydrobiopterin. This enzyme is an essential component of the pterin-dependent aromatic amino acid hydroxylating systems. Mutations in this gene resulting in QDPR deficiency include aberrant splicing, amino acid substitutions, insertions, or premature terminations. Dihydropteridine reductase deficiency presents as atypical phenylketonuria due to insufficient production of biopterin, a cofactor for phenylalanine hydroxylase. [provided by RefSeq, Jul 2008] (NCBI Entrez Gene Database, 5860)
Link: http://www.ncbi.nlm.nih.gov/gene/5860
